Duane-radial ray syndrome
Homo sapiens, Enrichr library Rare Diseases AutoRIF ARCHS4 Predictions

Set type: genes associated with a disease
Resource: https://amp.pharm.mssm.edu/geneshot/

Genes (200):
KIF1B, LARGE1, CAMSAP2, PFN2, PTPRD, SHC2, NCAM1, SDC3, DENND2A, ADAM23, STMN4, TEAD1, KATNAL1, ZYG11B, APBA1, MYT1L, CSNK1E, ZNF423, ELAVL2, RP3-403A15.5, CDH2, LMO3, CEP170, TTC3, NRCAM,
CLASP1, APLP1, AFDN, SNAP91, TUBB2B, MYH10, NOVA1, MAP4, DCLK1, INA, KIF5C, STXBP1, TCAF1, CTIF, ELMOD1, CACNA2D1, ATP9A, CLASP2, GDI1, DCHS1, ST8SIA2, RCN2, C14orf132, ENO2, ELAVL3,
ADGRL2, FAM171A1, RBP1, PALM, PHLDB1, MAGI1, NYAP1, SEPTIN3, SSTR2, LSAMP, DBN1, PTPRS, SRGAP1, MAST1, MYT1, ELAVL4, SAMD14, CRMP1, B3GAT1, SLIT1, ZFHX4, PNMA8A, ITSN1, TP53BP1, ANK2,
PTPRG, PCBP4, TAGLN3, NOS1AP, MXRA7, DYNC1LI2, UCHL1, UNC79, C11orf87, PAFAH1B1, TUBA1A, WASF3, NRXN1, RTL8C, PREPL, TUBB3, CSRNP3, NUAK1, MAP1B, NINL, GNAL, MAGED4B, DNAAF9, NCKAP1, GNAO1,
DNER, KIAA1549, SRGAP3, RTN1, KIF3C, TUSC3, ATCAY, NMNAT2, MYEF2, KIDINS220, XPR1, TENM4, MEGF8, SESTD1, RGMA, CTNNA2, MEIS3, NAV1, DNAJB5, KLC1, SPTAN1, VANGL2, ZNF532, AKAP6, ABI2,
KIF21A, DPYSL3, CDK5R1, EFR3B, STOX2, SGIP1, NSG2, TUB, AKT3, BMPR2, NACAD, BRSK2, DPYSL5, PGAP1, FBXL2, TUBB2A, PRKCG, NOVA2, SLC4A8, FZD3, RTN4, NEO1, FXYD6, KIF1A, CNTNAP2,
KALRN, APBB1, FNBP1L, PAK3, CLIP3, NDRG4, ROBO1, DCLK2, INPP5F, GRIK2, ARHGAP21, NLGN2, KCNQ2, CELF3, MPDZ, NBEA, ARHGEF9, ZNF462, NREP, NFASC, MAP6, TNKS, CNTFR, MAP2, CADM1,
ENC1, RUFY3, TENM3, SLC22A17, RIMS3, ADGRL3, DPYSL4, PRRT2, NGRN, PHACTR3, MAPK10, CTNND2, GPRIN1, SCRN1, MAPT, SEZ6L2, RBFOX2, KIF3A, AGAP1, DIP2C, ENAH, ANKS1B, SYT11, RASAL2, EPB41L1
